Organism: Homo sapiens
Source: Harmonizome dataset Pathway Commons Protein-Protein Interactions
Set type: interacting protein
Association: protein-protein associations from low-throughput or high-throughput protein-protein interaction data
Measurement: association by data aggregation

Genes (50):
- PSMC2 (proteasome 26S subunit, ATPase 2)
- ZNRD2 (zinc ribbon domain containing 2)
- USP34 (ubiquitin specific peptidase 34)
- UBXN7 (UBX domain protein 7)
- SND1 (staphylococcal nuclease and tudor domain containing 1)
- ATP6V1F (ATPase H+ transporting V1 subunit F)
- TARS1 (threonyl-tRNA synthetase 1)
- LTA4H (leukotriene A4 hydrolase)
- GABARAPL2 (GABA type A receptor associated protein like 2)
- UBA5 (ubiquitin like modifier activating enzyme 5)
- UFM1 (ubiquitin fold modifier 1)
- ATP6V1B2 (ATPase H+ transporting V1 subunit B2)
- ALDH2 (aldehyde dehydrogenase 2 family member)
- ZFYVE19 (zinc finger FYVE-type containing 19)
- GSTO1 (glutathione S-transferase omega 1)
- UBA52 (ubiquitin A-52 residue ribosomal protein fusion product 1)
- VCL (vinculin)
- UBA3 (ubiquitin like modifier activating enzyme 3)
- MCM2 (minichromosome maintenance complex component 2)
- COPB2 (coat protein complex I subunit beta 2)
- CBR1 (carbonyl reductase 1)
- UBC (ubiquitin C)
- UBXN1 (UBX domain protein 1)
- PGM1 (phosphoglucomutase 1)
- UBE2H (ubiquitin conjugating enzyme E2 H)
- USP9X (ubiquitin specific peptidase 9 X-linked)
- HSP90B1 (heat shock protein 90 beta family member 1)
- CLNS1A (chloride nucleotide-sensitive channel 1A)
- TKT (transketolase)
- HSD17B4 (hydroxysteroid 17-beta dehydrogenase 4)
- GANAB (glucosidase II alpha subunit)
- UNK (unk zinc finger)
- TYMS (thymidylate synthetase)
- CDK5RAP3 (CDK5 regulatory subunit associated protein 3)
- SHMT2 (serine hydroxymethyltransferase 2)
- SFXN1 (sideroflexin 1)
- AHCYL1 (adenosylhomocysteinase like 1)
- ETFA (electron transfer flavoprotein subunit alpha)
- EIF3A (eukaryotic translation initiation factor 3 subunit A)
- ZYX (zyxin)
- TTC9C (tetratricopeptide repeat domain 9C)
- PSMD2 (proteasome 26S subunit ubiquitin receptor, non-ATPase 2)
- PGK1 (phosphoglycerate kinase 1)
- SARS1 (seryl-tRNA synthetase 1)
- ALDH7A1 (aldehyde dehydrogenase 7 family member A1)
- PDCD6IP (programmed cell death 6 interacting protein)
- HADH (hydroxyacyl-CoA dehydrogenase)
- PA2G4 (proliferation-associated 2G4)
- VHL (von Hippel-Lindau tumor suppressor)
- FKBP4 (FKBP prolyl isomerase 4)

Gene list: UFC1
ubiquitin-fold modifier conjugating enzyme 1. UFC1 is an E2-like conjugating enzyme for ubiquitin-fold modifier-1 (UFM1; MIM 610553) (Komatsu et al., 2004 [PubMed 15071506]).[supplied by OMIM, Mar 2008] (NCBI Entrez Gene Database, 51506)
Link: http://www.ncbi.nlm.nih.gov/gene/51506
